Organism: Bos taurus
Source: Gene Ontology annotations
Aspect: biological process
Evidence codes: IBA biological aspect of ancestor; IEA electronic annotation; ISS sequence or structural similarity

Genes annotated directly (4):
- ATP5F1A (ATP synthase F1 subunit alpha): involved in, IEA; IBA; ISS
- ATP5F1B (ATP synthase F1 subunit beta): involved in, IEA; ISS
- ATP5MC1 (ATP synthase membrane subunit c locus 1): involved in, IEA; ISS; IBA
- ATP6 (ATP synthase F0 subunit 6): involved in, IEA; ISS; IBA

Genes annotated directly: involved in, IEA (10):
- ATP5PF (ATP synthase peripheral stalk subunit F6)
- ATP5MG (ATP synthase membrane subunit g)
- ATP5ME (ATP synthase membrane subunit e)
- LOC132345191 (ATP synthase subunit e, mitochondrial-like)
- ATP5F1E (ATP synthase F1 subunit epsilon)
- A0ABI0NZB8
- ATP8 (ATP synthase F0 subunit 8)
- A0AAA9S5Y6
- ATP5PO (ATP synthase peripheral stalk subunit OSCP)
- LOC132345003 (ATP synthase subunit epsilon, mitochondrial-like)

Genes annotated directly: involved in, IEA; IBA (8):
LOC788745 ATP5PD ATP5MC3 ATP5PB ATP5F1D LOC101906916 ATP5MC2 ATP5F1C

Further genes annotated to more specific terms (3):
LOC132343201, ATP5MF, A0A3Q1M7G3

GO term: proton motive force-driven ATP synthesis
The chemical reactions and pathways resulting in the formation of ATP driven by transport of protons across a membrane to generate an electrochemical gradient (proton-motive force).
Identifier: GO:0015986
Parent terms: is a ATP biosynthetic process
Child terms with annotated genes: proton motive force-driven mitochondrial ATP synthesis (16)
